# positive regulation of hepatic stellate cell migration (GO:0061870)

Organism: Mus musculus
Source: miEAA, GO Annotations indirect mature

microRNAs (1):
- mmu-miR-29b-1-5p
